# Adenosine triphosphate

Organism: Homo sapiens
Source: Harmonizome dataset DrugBank Drug Targets
Set type: drug
Association: protein-drug associations by manual literature curation
Measurement: association by literature curation

Genes (33):
- ABCA1 (ATP binding cassette subfamily A member 1)
- ABCB1 (ATP binding cassette subfamily B member 1)
- ABCB11 (ATP binding cassette subfamily B member 11)
- ABCC2 (ATP binding cassette subfamily C member 2)
- ABCC8 (ATP binding cassette subfamily C member 8)
- ABCC9 (ATP binding cassette subfamily C member 9)
- ABCG1 (ATP binding cassette subfamily G member 1)
- ABL1 (ABL proto-oncogene 1, non-receptor tyrosine kinase)
- ABL2 (ABL proto-oncogene 2, non-receptor tyrosine kinase)
- ACSL1 (acyl-CoA synthetase long chain family member 1)
- ACSS1 (acyl-CoA synthetase short chain family member 1)
- ACSS2 (acyl-CoA synthetase short chain family member 2)
- ACVR1 (activin A receptor type 1)
- ACVR1B (activin A receptor type 1B)
- ACVRL1 (activin A receptor like type 1)
- ADCY1 (adenylate cyclase 1)
- ADK (adenosine kinase)
- AFG3L2 (AFG3 like matrix AAA peptidase subunit 2)
- AKT1 (AKT serine/threonine kinase 1)
- AMHR2 (anti-Mullerian hormone receptor type 2)
- APAF1 (apoptotic peptidase activating factor 1)
- ARAF (A-Raf proto-oncogene, serine/threonine kinase)
- ASNS (asparagine synthetase (glutamine-hydrolyzing))
- ASS1 (argininosuccinate synthase 1)
- CDK15 (cyclin dependent kinase 15)
- GET3 (guided entry of tail-anchored proteins factor 3, ATPase)
- GRK2 (G protein-coupled receptor kinase 2)
- GRK3 (G protein-coupled receptor kinase 3)
- NAE1 (NEDD8 activating enzyme E1 subunit 1)
- NT5C2 (5'-nucleotidase, cytosolic II)
- PRKAA1 (protein kinase AMP-activated catalytic subunit alpha 1)
- SLC25A4 (solute carrier family 25 member 4)
- TNK2 (tyrosine kinase non receptor 2)

Link: http://www.drugbank.ca/drugs/DB00171
